Organism: Mus musculus
Source: MSigDB 2026.2.Mm, GO biological process

Members (9):
- Cd3e (CD3 antigen, epsilon polypeptide)
- Cblb (Cbl proto-oncogene b)
- Foxj1 (forkhead box J1)
- Nr5a2 (nuclear receptor subfamily 5, group A, member 2)
- Foxp3 (forkhead box P3)
- Irak3 (interleukin-1 receptor-associated kinase 3)
- Tgfbr2 (transforming growth factor, beta receptor II)
- Itch (itchy, E3 ubiquitin protein ligase)
- Ido1 (indoleamine 2,3-dioxygenase 1)

Gene list: GOBP_POSITIVE_REGULATION_OF_TOLERANCE_INDUCTION
positive regulation of tolerance induction
Exact source: GO:0002645
